# CREBBP (CREB binding lysine acetyltransferase) (part 5 of 6)

Organism: Homo sapiens
Source: GTRD 20.06
Method: at least one ChIP-seq meta-cluster of the factor in the promoter, -1000 to +100 bp from the transcription start site

Bound genes, continued:
FAM120A, NRAV, MID1IP1, GNAO1, AC007527.1, TFIP11-DT, ENSG00000230039, FLVCR1-DT, AC020743.3, BOD1L1, ENSG00000267475, EXD2, DIXDC1, MEIOB, CABP4, DPYS, TOR1B, ENSG00000260000, MLEC, ZBTB3, TNKS, HLCS-AS1, NR2F6, PRKDC, GUCA1A,
MATCAP1, USP10, FANCL, AL162258.2, TRAPPC5, RBKS, ANAPC11, PJVK, MAST3, SPSB1, GSTO2, NIPBL, CCDC88C, APOBEC3F, UBL4A, PBRM1, LIME1, MAOA, RLIM, CCDC43, ZFP1, TMEM170B, LINC01585, ENSG00000224771, UBAP2L,
NAIF1, LINC02532, SAMD4A, TRPC4AP, AC133552.5, DKKL1, AL022313.2, RNA5SP206, TRIM59-IFT80, SH3RF2, AD000671.3, ARRDC4, LINC01111, KLKB1, SMG1P5, MTIF3, OR7E14P, MAK16, TNFRSF25, ING2, WASHC4, TAGAP-AS1, AC010654.1, ETV4, LINC01962,
ZNF524, RNASEH1-DT, TAS2R42, ENSG00000224358, MARCHF6, LINC02166, TGIF1, TMEM267, ENSG00000234509, Z99943.1, DUSP10, DNMT3B, E2F4, FOXM1, JPH4, PLEKHA7, PPIL4, CEBPB-AS1, VASH2, ENSG00000260735, SVOPL, ZNF70, KRTAP26-1, ENSG00000203397, IL4R,
AC112219.2, LINC01411, ARHGEF11, RIOK2, EIF2B5, LRSAM1, SUCO, ANO8, CRISPLD1, ENSG00000203321, NDUFAF7, ENSG00000226822, ENSG00000254212, FERMT3, LGALS1, BAG1, SMC2, AC104564.4, LTV1, ENSG00000259023, MIR9-1HG, HIBADH, ABCA10, IL1R2, ENSG00000236278,
C1orf159, ENSG00000205105, HDAC7, NUDT2, AC099550.1, LOC124902860, POT1, SCFD2, CDC37L1, MTSS2, RFFL, ABCC5-AS1, AP1S2, PLCXD1, TWF2, AL133551.1, ERICH6, GPSM3, CLEC17A, MIR3124, SAP30, TYK2, ZNF286A, RPL5, UXT-AS1,
GLB1L, ENSG00000254418, ANXA7, ZFP69B, IQGAP2, PLBD2, FBXO46, PDE3A, ABCD1, SMIM14, AC011455.1, ICAM2, P3H4, AL136982.7, DHRS4-AS1, EHBP1, ST20-MTHFS, ZNF66, IGLV3-22, TDRD7, RPS5, MIR3165, TRIM47, NLK, HDAC3,
CDC50A, ENSG00000223791, FAAP100, AC068724.1, DCUN1D3, ENSG00000270332, ZFP57, PSMD11, RPL26, ENSG00000261459, MIR3945HG, RPS19, PUS10, PLPP2, SMNDC1, TYW5, PNPLA1, SLC20A2, AC008738.1, ZFP28-DT, CCDC61, KIDINS220, PLA2G4E-AS1, SNORA9, ITGBL1,
C1QTNF9B, TFEC, LIMS1, DTWD2, RHOBTB3, ENSG00000236333, RNF6, CRB3, CTF1, ZNF8-ERVK3-1, TMIGD3, HOXA11, HELZ, FKBP1A, UBE2L5, GPSM2, AL360012.1, ZNHIT1, HMGCL, TEN1, AC079305.1, KCNK6, PTMA, RGP1, SEZ6L2,
AL355076.2, ENSG00000254842, CSAD, PIP4K2B, ZNF808, AP5Z1, PRRG4, SLC22A7, GPX3, FIZ1, TRAJ12, MARK3, ZNF674, MARCKS, LHX3, RPL4, ACAT2, NUDT6, MEF2C-AS1, CLEC10A, WDR74, AC009309.1, NLRC3, ELOVL6, ENSG00000279198,
H2BC9, ENSG00000277830, CLASP1, RCAN3, IKZF5, WDR13, GADD45A, APOBR, ATXN10, TAF11, TRPM2, ATP6AP2, PIN4, RN7SL346P, AC103740.2, MYLK, GLTP, DCTN3, TUBA4B, ARNT2, ENSG00000279803, CEACAM21, RUBCN, SCRIB, TEX264,
ACAA2, ARHGEF2, BBS12, SNORD12C, GNAS, MAP3K4-AS1, RASGEF1B, ENSG00000281273, ENSG00000262728, TBL1X, AP3S2, FLT1P1, CPAP, RNU6-307P, ZNF548, IRF2-DT, SLC35B4, CTNNB1, PIM1, AL390816.1, SH2B2, BFAR, GON4L, PEX39, GTF3C5,
BCAR3, CLOCK, PNRC2, AGK, FSD1L, MFGE8, LSM5, AC079921.2, RAB12, CMAHP, USP45, CTDSPL2, SPECC1, TRIM62, ABCG2, H1-4, SND1, APOLD1, UBAC2, CACNB1, EN2-DT, SMAP1, ZNF761, MIR210HG, AC010271.2,
ARL5C, XBP1, PPP1R7, H4C4, CDC42SE1, RN7SL36P, RPS12, FSD2, FBXO22, P2RX5-TAX1BP3, STPG2, BUB3, SBF2, ENSG00000270532, LMLN, SRSF6, SHPK, CEP19, CDK9, AC004817.3, GDF9, HIGD1A, PPRC1, MTG1, CRABP2,
RIC8A, MLF1-DT, GRK6, YWHAE, HSPA5, RALB, ENSG00000272834, GGCTP1, CMC1, FOXN3, POLR1A, TSFM, HOXC-AS1, ZNF85, CHAMP1, ZNF213, ENSG00000275645, ENSG00000235354, OVCH2, FAM20A, DHX16, ENOX2, AC008735.1, RPF1, ENSG00000231398,
SAXO6, PDPK1, LY75, ASAH2B, ZHX1-C8orf76, CLEC4D, UPF3A, ENSG00000228242, ZFPM2, SIDT2, GABPB1, RTN4IP1, AC084876.1, EIF3J, ENSG00000248288, ARIH2, AC084809.1, MAU2, NELFE, ZSCAN26, SRSF11, EDC3, ROSSALIND, RRAS2, JADE2,
VIM, LINC02863, UBR4, LOC101929269, ABRACL, CYP27A1, BTK, RPL30P12, SLC38A1, DCAF7, SNORD17, TRABD, LINC01888, MYL11, ENSG00000234692, NBEA, PPHLN1, ANKRD11-AS2, ELMO2, KCTD3, ENSG00000234784, ZFP90, CATSPER2P1, RN7SKP192, TMEM64,
TGFBRAP1, CERT1, LOC124903931, AGL, VIPAS39, ENSG00000248884, SPCS3-AS1, GALNS, ACO2, ENSG00000216331, CYP1B1-AS1, RNPC3-DT, AC009093.6, LECT2, RPS14, AC135050.5, WDR48, SNX19, HILPDA-AS1, GUCY1B2, LINC01359, ENSG00000215146, HSPA2, HOXB9, RAB1B,
LFNG, SYNC, MRPS17, AC108136.1, ZNF850, LINC00885, LYSMD3, MIR3926-2, GSDMC, BLOC1S6, KDELR1, ABAT, CPNE5, U91324.1, AC021188.1, CHD1L, FAP, CFAP210, IGLV7-46, CMTM7, ENSG00000234494, STK11IP, KDM6B, KIAA0513, RPS15,
AP2A2, DPM2, CDCA3, TPR, TOMM22, MEI1, AL163953.1, HEMGN, ATG13, LINC01089, AHDC1, RNU6-1322P, TLN1, MCTP2, ZNF30, ENSG00000254105, SPCS3, PRXL2B, PHTF1, SHB, CRYZ, TMEM60, MIR4706, FTL, DYM-AS1,
ENSG00000238266, FPR2, OSBP2, ACKR2, NEK11, PCDH1, AC073094.1, SLC45A2, ATF7IP2, KNSTRN, TRUB2, SH3YL1, CLCN7, DLL1, LOC124903670, POU2AF1, BCORL1, LINC02288, AC016773.1, ENSG00000255121, MGAT4A, MT-TH, TUBD1, FEN1, ZDHHC16,
SHE, FCHO1, OAS3, PRDX3, GEMIN6, ENSG00000229723, ENSG00000214347, ENSG00000230607, ZP1, NORAD, SPTY2D1, OLIG1, CCDC190, FAM234B, H1-9P, GBE1, DUSP16, RNU1-1, CD300C, FAM86C1P, NTHL1, AP005329.3, CNTROB, AP000355.1, RNU5D-1,
ENSG00000239985, TMEM198B, HSPA1A, TXLNG, LARGE2, MYOF, CD96, ZNF703, PIK3R5, MKRN1, ENSG00000242147, ENSG00000253884, ENSG00000253125, TTC23, ENSG00000283549, IGKV3D-7, HSD17B6, HDHD3, DDX59, CCNYL1, LOC100419761, MIR4757, FBXW4, MIR4435-2HG, GVQW3,
ENSG00000250629, ENSG00000264031, NSUN2, SLC25A36, USP33, ENSG00000269588, COQ2, USP14, NAA15, ATP6V0A1, DOCK11, MSANTD2-AS1, SSU72L6, ENSG00000244265, CYB5B, FAM149DP, SANBR, TMEM209, GDF15, ALAD, ENSG00000273015, CHI3L1, CCDC191, PLAC9P1, FAM89B,
USP20, ENSG00000224467, GSDME, ENSG00000167774, MAPK8IP3, VNN1, AC078850.2, ENSG00000247324, RN7SL521P, PRELID2, ZNF12, SYNCRIP, CEP120, VPS35, IFNG-AS1, JARID2-AS1, TUBG2, ATP6V1G2, CITED2, COPS2, TMEM41A, CD69, CD55, CLCC1, SNX3,
ENSG00000257052, DNMT1, URB1, ERAP1, MAP3K5, ENSG00000254255, GSTK1, FAM133B, NOC4L, ENSG00000253227, B4GALT6, TMPRSS7, ENSG00000224289, FAM169A, CCSER2, ENSG00000120709, OSCP1, NAPG, PLEKHA8P1, IFRD1, GNA12, ING1, AC106028.2, PLEC, POP5,
ENSG00000259348, MIR5195, LOC124906145, DKK1, LYPLA2, AC114760.2, SLC1A5, MINAR1, IREB2, RMDN1, FRG1HP, NSMAF, IBA57, LOC100506235, B3GNT5, LOC124900352, EPC1, CHMP4A, PCBP3, ARHGAP11B-DT, IQCB1, LOC124909446, CPOX, YLPM1, LRRC3-DT,
SRSF2, TWF2-DT, ANKRD24, TRAF2, PDAP1, SP8, ARMC7, AP001412.1, ZNF699, LOC124905134, SEPTIN7P1, CNGA3, WDFY3-AS2, ENSG00000264187, AKAP3, IQGAP1, SUV39H2, ZNF271P, AC010997.3, ETV6, MT-TV, ENSG00000273331, DLG4, PABIR1, GREB1,
CDIPT, CDC14B, INTS1, C9, KPNA6, CFAP74, PIK3CB, PON2, RAD9B, FSCN3, ENSG00000158169, XRN2, AC002470.1, ACP6, CKAP5, TWSG1-DT, AL049597.2, HEATR5B, GPR162, GHRL, DNAH2, ENSG00000268364, ENSG00000267140, ATP6V1D, EDF1,
EFCAB11, AC008438.2, RPL12, PTGR2, C11orf98, PTER, FHOD3, AL359555.1, GPRIN3, MNT, TEN1-CDK3, YKT6, HLX, ZKSCAN2, PTOV1, TMEM52B, MCMBP, MSTO1, MED25, AL008638.3, ABCA17P, LINC01258, SRCIN1, MADD, ENSG00000255144,
TENT5C, ENSG00000255518, SYNPO2L-AS1, ENSG00000259788, NAA30, ENSG00000267764, NOL6, CCNJL, PHF19, ENSG00000233730, NDUFB11, USP2, ZNF674-AS1, ENSG00000279986, OSGIN1, UBE2O, NOP56, SBDSP1, FANK1, AC130371.1, CNBP, MEN1, Z93930.2, IKZF2, ZNF717,
ATF4, UTP4, ENSG00000254780, CKLF, ALKBH3, ENSG00000273259, ENSG00000272694, ZBTB22, ROGDI, DMD, ENSG00000215156, ADNP, DICER1, MCM4, NR1D2, FZD6, HTRA2, RHBG, TYSND1, PLAAT3, LINC01104, SPESP1, SLC35G2, AC098934.4, AC100793.2,
ENSG00000282381, TAS1R3, ENSG00000260742, PRDX6, LARP1, HFE, KCNJ2-AS1, H3C12, LINC01993, PRPF31, ENSG00000277542, CDCA5, RIPOR2, ENSG00000255726, HLA-DQB1-AS1, C20orf96, CEP85L, ADAP2, PTPN6, PELI3, NALT1, CBLB, C2CD5, TCEA2, LOC107986448,
ACOX1, P2RX4, IGKV3-11, DNAJC9-AS1, LMAN1L, RFX7, RCHY1, MICOS10, ACTR3B, TOB1, AL353622.2, KANK2, FDXACB1, RAD17, KLHL5, RIT1, PEDS1, PCBP1-AS1, PSMD3, TMEM18-DT, ZNF277, AC090115.1, IFI6, NMRAL1, AAR2,
COG1, TNFRSF10B, SNRNP48, PIK3IP1, RNU5B-1, LYVE1, TVP23B, PSMG3, SLC33A1, SLC43A1, AP5M1, CEBPA-DT, MIR548AS, VEGFA, LOC102723324, POPDC1-AS1, HEIH, MTF2, PTPN7, ENSG00000250264, COMMD5, GALNT10, AC138393.3, CHPF, ENSG00000278773,
GNL3, URGCP, TKFC, HMBS, EEF1B2, PROSER3, LOC613206, TRIM25, ENO4, ARFGEF2, GPATCH11, THAP12P8, CCNL1, LNPEP, ENSG00000257155, ZMIZ2, STK4-DT, ACP2, AC007834.1, FEZF1-AS1, RAB23, ENSG00000250039, DCTN4, XPO6, SARDH,
ENSG00000253819, CEP164, RBM15B, USP18, SLC16A1, RAB33B, UBOX5, BTD, EEF1A1P36, SLC25A12, FAM87B, MRPS21, UST, ENSG00000270344, KATNB1, GPATCH4, UQCC3, MICALL1, MEAK7, SFTA2, NDE1, AC135782.2, AGO3, TEDC2-AS1, CDK13,
CCR5, DDR1, TEX48, ZNF747, LINC01703, AC007513.1, GCK, SMG5, KIF18A, CD38, SLC2A4, NDUFB7, WAS, LOC101927414, FER, TRAPPC8, API5, PUF60, ENSG00000228624, MIR5091, ENSG00000228530, AC009039.1, AC137834.2, FCER2, LRRC23,
C19orf25, TCEA1, HK2-DT, MYO18B, ZNF570, MZT2B, SBK1, ENSG00000236352, LINC00426, AL645941.1, HERC6, DOCK9, GNB2, WIPF1, ENSG00000205534, RENBP, LMCD1, GOSR1, ENSG00000225511, DYRK1B, TTC23L, GID8, ENSG00000273654, NRXN1, FOXL1,
ENSG00000268804, TMEM138, BRME1, LINC00460, ENSG00000280367, GLIPR1, TRIM22, ENSG00000236378, ENSG00000267598, AL162311.3, AC027644.3, ZNF383, WDR76, MBNL1-AS1, LOC101927661, MBOAT4, TRAJ33, TMEM242, TMEM14C, ENSG00000282527, OTUD1, TIFAB, ENSG00000257800, FIS1, RPS6P16,
TMEM132A, SOX2-OT, NUP93, PPIB, ACY3, ETFB, DNAJB1, CCNE2, PARP12, RARS1, PYGO2, SEC61A1, PAAF1, DUSP2, RNU6-918P, MIR3202-2, PCBD1, TXLNA, CARHSP1, PINK1, UNC93B1, ZNF583, ST6GALNAC6, SSH2, MVP,
ATAD3B, DNAJC1, RPUSD3, WBP2, LINC01132, RNU6-744P, MED13L, AC009495.2, AGTPBP1, ENSG00000225964, CATSPERE, RUNX3, DEPDC1, ERBB3, MIR6790, SEC23IP, ARHGAP18, TFAP2C, REST, LINC01551, TMF1, SLC27A5, BCAP31, STX18, CDS2,
FHIP2B, UBE2A, FOXRED2, ENSG00000269495, ZNF320, NDFIP2-AS1, TPM3, NAT9, RAB35-AS1, NSD2, ENSG00000260274, ZNF182, USP4, DNAH11, HASPIN, DDX23, TMCO6, GPR137C, DLX4, SLC2A9-AS1, MACROH2A1, PFKFB3-AS1, MIR4752, BBOF1, COX7A2L,
NBEAL2, OTUD6B, ACTA1, LOC101927769, MTA2, ZMIZ1, AL157392.3, CHRNA4, TEX26, ZNF767P, ENSG00000229259, ENSG00000223605, ZNF682, PLEKHG7, ARHGAP35, CNOT4, PDHB, MMACHC, ENSG00000267740, CTBP2, NELFCD, LOC101929609, ENSG00000271727, ENSG00000228261, GIMAP8,
SHMT2, RPL17-C18orf32, BLOC1S3, ZNF33A, BTBD2, SLC8A2, ENSG00000253552, SCARNA17, TIMM44, ENSG00000269547, ABCC3, TDP1, AP001267.1, ENSG00000231547, TASL, PUM2, MARCHF7, SLC25A37, TIPRL, SUSD3, TIMM50, CCR5AS, SPAG16, IFIH1, RNFT1-DT,
ENSG00000180071, AL592295.4, ENSG00000251317, APBB1, C3AR1, SCAMP3, TMPO, ARL14EPL, CD109-AS1, CLSPN, CABIN1, ZNF581, C17orf107, GSG1, ATRN, NAP1L1, PELO-AS1, ALPK2, CSF2RA, PKIG, TMEM50B, FAM163B, CYBC1, BAZ1A, EID2B,
TCEANC2, ENSG00000279827, ACSL3, MPDU1-AS1, NDUFS4, ENSG00000251301, POLA1, EGLN2, ARHGDIA, NEMP2, BIRC2, HPS1, BMP1, GPI, RGS5, ENSG00000269961, SCYL3, CCDC187, FAM204A, MARCHF4, IFNGR2, CAST, RGS1, IDH3A, KCMF1,
ESR1, LRWD1, ARHGEF2-AS1, NSA2, WBP11, RBM26-AS1, LINC01013, BTG2, SNX16, ENSG00000280303, SKIL, ENSG00000227417, HIF1AN, AC005523.1, ARMC3, DNAI4, PCBD2, FAM162A, SHKBP1, SCO1, AC005606.2, CXCL16, EEF1E1, RNU6-899P, LINC02453,
GPR19, CASTOR3P, AC026191.1, ZNF230-DT, RNU5A-1, DUSP22, ARL16, TMEM186, DZANK1, UCP2, AC084030.1, PARP3, ENSG00000269107, USP36, SULT6B1, ENSG00000276675, ARHGEF39, TMEM65, ITGB3, LSM7, FCER1G, AC135178.4, HTRA4, AC100778.3, DDX5,
SPINK2, PTCD2, MED11, AC005154.3, ENSG00000196605, RWDD3, SPNS1, GAPDH, DGKG, EVA1C, NAT1, TBX6, ZNF625, CAMTA2, AC233976.1, RFX2, EMC1, NAV3, MFN2, MOB4, B9D1, VWA8-AS1, KCNMB1, RBM5, PLCXD2,
ANKMY1, AL133330.1, AC010542.4, CLPP, LPAR6, ENSG00000255443, RNU6ATAC32P, AC096577.1, ENSG00000254979, SMARCAD1, PRKD3, AC003102.1, ZSWIM8, HPS3, TRAJ42, SEC14L1, MRPL52, SSR4P1, USP6NL, AL357314.1, ENSG00000270673, BABAM2, RXYLT1, TM9SF4, EZR,
RAD51AP1, CYBB, TGOLN2, MAFG, TBL3, ENSG00000273217, ENSG00000270069, PNPLA2, AC007610.2, HS2ST1, ENSG00000251639, ZNF597, RN7SL411P, SLC11A2, GSPT1, USP38, RCBTB1, CAPS2, ZNF664, PLCG1, ENSG00000248101, AC135782.3, AL365273.1, ZNF775, WASL-DT,
AC008760.2, ENSG00000253603, MAD2L1BP, LY9, NCBP3, OSGIN2, AC090559.2, APOL1, PRRC1, NCAPD3, ENSG00000280607, SLC4A10, FGF22, NSMCE2, RNU6-1011P, RPL23AP82, AC009812.1, ENSG00000231471, AC009097.4, ENSG00000271784, LILRA5, NEIL1, RAB11FIP1, CTSS, LMAN2,
KBTBD3, EML2, LOC124900339, HES6, SLC38A2, CRADD, VPS4B, ZNF688, SLC2A6, CD37, TNPO2, ENSG00000279641, IL17RD, ABCB8, RBM22, DGAT2-DT, RELL2, ENSG00000261190, ENSG00000233547, IL3RA, ENSG00000271741, ZBTB10, ENSG00000197099, LOC105376892, CEP97,
SEPTIN6, SPAG5, RNU6-1116P, IQCH, AC023389.1, C16orf54, HECTD2, GRPEL1, HTR1D, CCAR1, ENSG00000238045, AC127002.2, MIR199A2, MBD2, ENSG00000228125, EIF2A, SIRT2, AC018653.1, CXCL2, PA2G4, UNK, RBL2, DUX4L18, CD40, LINC01228,
IQCH-AS1, ELOA3D, SNRNP35, U2AF2, PSD4, KDM5D, RIOX2, TRIM24, POLG2, AC074135.1, ERMP1, TTBK2, ING5, RN7SL525P, PARP8, CD81, ENSG00000261471, RWDD2B, ENSG00000255400, LTBR, TMEM214, NUP107, NOP14, ENSG00000249141, ENSG00000105793,
SUCLG1, ERGIC3, LYZL2, MIR4521, UEVLD, CASP5, KANSL3, H3-3B, UTP14A, ARRDC3-AS1, UQCR11, TXNIP, TMEM185B, ENSG00000255513, UQCC5, CMPK1, TMT1A, MRPL4, DAP, SPCS1, METTL13, PDE4DIPP6, TTC27, RIN2, APOBEC3C,
ARHGAP30, CLK3, RAPGEF5, GLCCI1, HSD17B7, RPL29, IL37, WDR83OS, HYPK, DCAF16, PASK, CFAP251, HSPB6, KIF18B, ENSG00000257953, KCNC3, LRRC8D, MAP3K11, IL19, PRR29, ACADVL, IFITM2, IFT38, ZFAND5, LOC105370600,
ATMIN, PSEN1, IFNB1, Telomerase-vert, PTGES2, C9orf78, AC092120.1, PEX19, POLR3A, GABBR2, MBTD1, NCAPH, ENSG00000253455, CCNA2, TMEM18, ZNF396, GINS2, SLC15A4, PLXND1, RGL2, WARS2-AS1, RPL27, SAMD12, SNORA50C, LCMT1-AS1,
DTNB, TRIM8, HLA-DRB5, FADS2, AC026347.1, RAPGEF1, HMOX2, SLU7, TLR9, ENSG00000267477, LRRC28, NOXA1, ANKS3, ENSG00000253257, RPL36, SPAG1, MED30, ENSG00000223935, AC078880.1, IL27, PIH1D2, SLC39A3, ENSG00000268790, RWDD1, CD300E,
OSBPL8, AL136309.4, IGLV1-44, GSK3A, ENSG00000267321, PRUNE1, PMFBP1, TMEM237, AC127024.2, RPS27L, LINC02202, PHRF1, TMED2, AC005342.1, RHOBTB1, MRPL58, TEP1, TRIM2, PLEKHB1, RNF135, MAF1, AC007193.1, TMEM222, ZFP64, MIR1538,
IFT74-AS1, PLEKHB2, MRPS35, MIR3944, CCDC30, ENSG00000242180, USP42, WAPL, AC092171.4, LETM2, TNFAIP1, CD36, FAM174A, ENSG00000120341, CDKL3, RNU1-38P, E2F7, GBF1, SMAD3, MFSD1, HSPE1, NECAB3, RNU7-27P, ZKSCAN5, ZNF148,
ZBTB40, BNIP3L, HSPBAP1, IRF1, AMIGO3, NUFIP2, MIR3155A, ZNF580, AC004263.1, MIR4536-1, LOC101928796, CNOT12, NAA20, CIB4, FEM1B, PHLDB2, CYP51A1, VPS26C, RNA5SP432, ENSG00000227495, MVB12A, QSER1, SLC30A9, RTL3, ENSG00000261606,
RHCE, ENSG00000247373, RNU5E-1, RB1, GPN3, DOLK, ENSG00000273049, CRYGN, IGLV11-55, TOR3A, DDX21, MT-RNR2, HEG1, HUWE1, SIRT3, PIGO, CEP57L1, LGMN, SNX5, GIMAP1, STIMATE, ENSG00000266865, RFC5, TMEM161A, SNX33,
ZBTB24-DT, PPT2-EGFL8, CCDC34, RAB2A, ARHGEF17, AL592146.1, SPEF1, DELE1, LOC124902453, CD24, MED9, MYL12B, TTLL1, TNXB, QNG1, EMC4, ENSG00000258982, COPS5, SEPTIN4-AS1, CNNM3, MICB, TLK2, RILPL2, ABHD13, FCSK,
PPIA, ENSG00000253549, RN7SL592P, KRABD3, MKLN1-AS, ST6GAL1, YIPF3, LRRC41, TNIK, ENSG00000224727, SASS6, CEP83-DT, VAMP3, ENSG00000231027, GGPS1, ENSG00000215440, SSU72, HEXA, ENSG00000272647, SLC1A1, GABARAPL1, AC100791.1, IL5, ZNF121, MIR30B,
AL022157.1, PSMA2, AC068898.1, PLEKHM3, IL17B, BCO1, TBC1D2B, C16orf46, CDK18, CDKAL1, ENSG00000236021, ENSG00000246560, CTAGE7P, PHC2, FNDC3A, FAM86HP, CD46P1, YIPF4, UBE2Z, ZSCAN5A, ENSG00000225779, CDNF, AC091820.2, HYLS1, P2RY12,
ZNF276-AS1, MT-RNR1, ENSG00000269054, CROCC, CYFIP2, STIM2-AS1, NKAP, CHD7, CHKB-CPT1B, NCOA1, ENSG00000279988, ENDOV, GNGT2, NRP2, CNTRL, AC025262.1, GSN-AS1, ENSG00000254635, FOLR2, FIG4, TYRO3, PI4K2A, KCNK10, ENSG00000230124, LMNTD1,
ABI2, ARHGEF15, EVL, LHFPL7, AL034376.2, HADHA, ATXN7L3-AS1, ZNF2, SAMD4B, GSPT2, ENSG00000230185, ZNF689, AC109309.1, AC124067.2, HCK, ESYT2, RNU4-2, ZNF579, PIGL, ENDOU, GLI3, GNLY, TMX3, UBE2D4, NIT1,
ASB5, MAML1, TPI1, PAM16, RPS8, RPL17P43, NHLRC3, ETS1, TNIP2, NME1, TBL2, PPP2R1B, LOC107986277, TTC32, BAALC, TNFRSF9, LOC101926907, SETD1B, RHOT2, UBR1, S100A9, DYNLT1, TPTE2-AS1, NFE2L1, RNMT,
MFAP4, NR1H3, EIF3K, IPO8, EIF2D, AC024451.4, ENSG00000251003, GTF2A2, AC073283.2, ENO1-AS1, TGFBR3, MLF2, RMDN3, MED17, INO80B, ENSG00000271991, CMTM2, KIF20B, LY6K, RNASEH1, EPHX1, ENSG00000267280, ABRAXAS2, USP34-DT, MFSD6,
TXNRD2, SELPLG, PLOD1, RNASE4, SPIN2B, ELF1, RMI2, ENSG00000231441, TMEM114, FAABTP, PDIA5, WEE1, AL132857.1, PSMC1, KMT2E, SS18, ZNF770, TXLNGY, PPP1R12C, IER5L, HNRNPA2B1, NME6, MIR4470, FNTB, EIF5B,
ENSG00000228037, ARID2, AC053503.5, PAPLN, SLC25A43, LRP12, CATIP-AS1, LINC02728, MBD3L1, SMC5, LEF1-AS1, DAAM1, CCN5, KANTR, PFDN6, MIIP, MSANTD2, LINC01776, PRR11, RFT1, RAB21, ENSG00000234062, ZNF223, HEXD, AC114956.3,
DBP, ZNF22-AS1, NCAPG2, AMACR, ZNF200, AC018761.2, MAP2K5, ENSG00000258465, TXNL4A, AATF, MMP19, XRCC5, P2RX1, ENSG00000253269, ANGPTL2, TRIOBP, TRIB3, CPNE3, ANXA5, CAMK1D, RPS10, SLC35B2, ADAR, RIPOR3-AS1, SLC39A14,
ZNF189, SCML4, MARCHF11-AS1, ENSG00000272205, PARP10, DMAC2, DKFZP434A062, PIH1D1, PNRC1, ENSG00000259953, ENSG00000240180, MRPL27, ALDH3B2, ZCCHC2, ATP5MF, SMG8, KIF3B, POC1A, ARHGEF17-AS1, BUB1, LOC124901355, ENSG00000237074, ENSG00000260455, NRSN2-AS1, AGBL5-AS1,
IGLV6-57, ZNF573, NCBP2, AL590666.1, DTD1, OSMR, VCPIP1, SLC30A5, FAM124A, LRRC37A3, HSD17B11, MTR, ENSG00000250666, BABAM1, ZFP3, ANKRD12, ENSG00000241990, MR1, HYOU1, MRPL20-AS1, COA3, MFSD12, ENSG00000256028, TAF7, CPN2,
SRXN1, THAP7, MAP3K4, TMEM208, FKBP7, C10orf90, STAG3L4, LEMD3, UFL1, FBXO9, RHBDL2, STC1, SUPT5H, GCNT2P1, ENSG00000273340, FGD2, LNCATV, ENSG00000283189, TOP2B, ULBP3, CCDC62, RBFOX2, RPSAP52, IL18RAP, ELMOD3,
PHTF2, TSLIG3B, BAG6, AC104964.2, HNRNPF, NME4, ANKLE2, NAV2-AS3, ENSG00000281311, LY86, ARF1, MIR5787, MYO1B, DDAH1, AP000235.1, MMRN1, AC005757.1, OAF, LOC101928335, BOC, PODXL, LAYN, TMCC1-DT, LMBRD2, AC096745.2,
HMGA1, UIMC1, D2HGDH, ENSG00000232882, CILK1, BASP1, ENSG00000260404, AL357033.3, ABCG1, UMPS, COLGALT1, ZKSCAN2-DT, SEMA3A, URM1, DHCR24, NRBF2, BCKDHA, RPN1, ADAM19, NANP, AC009061.1, POLG-DT, TRAJ7, GALNT7-DT, NAGK,
PPP1R18, NKX6-3, NBPF15, CHST12, KSR2, ENSG00000225975, CLN5, MARCHF9, ACLY, SNX22, ENSG00000273571, COG3, PRKACA, GBP4, MIR3153, POLR3C, HARBI1, SPINT2, MIR3925, CYP46A1, HRH1, GINS3, SYTL3, CSNK1E, RBM17,
PANK3, ASPH, C8orf44, MTND5P8, TNNT3, WRAP73, RNF227, PPP4R3A, TPP1, DYRK3-AS1, AC244034.2, HSF2BP, LINC03062, SNHG7, PRKCQ-AS1, PAWRP1, SLC39A7, HRH2, PET100, AP4B1, FAM50B, PLEKHO2, SHISA4, COQ5, IFT25,
INPP1, INHBE, PKP2, ENSG00000273084, IFITM3, GLI1, LINC01291, LUCAT1, LOC105373496, ENSG00000258440, ENSG00000278206, ENSG00000242444, CDO1, RASGRF1, RGS9, CMTR1, MIR3143, SLC37A1, ENSG00000168852, HRK, MRPS15, MFAP3, ZNF408, RNF113A, CSRNP2,
ENSG00000228667, TMEM9B, PPOX, GNAI1, SNW1, POFUT2, TBC1D8B, PEF1, ISLR2, ANO10, MIR17HG, VEZF1, BPNT1, GPNMB, ENSG00000228791, HIPK1-AS1, RTL8B, TMEM187, SDHC, IGSF3, UBE2V1P4, ESYT1, FRRS1, RP9, ZFAS1,
LRRC74B, PTPDC1, AC010761.6, UBE2Q2P1, IL2RG, MIR22HG, TROAP, DEMA1, LINC01303, PTPRU, PAIP2, ERI2, GPR33, PTRH2, SLC25A19, AP003031.1, SKIDA1, PSTK, AC008738.5, INMT, CFAP58, ENSG00000267314, PIGU, ENSG00000269460, IGLV8-61,
IKBKB-DT, DCP1A, NFATC2IP, METTL21A, CENPH, ENSG00000233720, MEIS2, ENSG00000186301, NFIA, TNFAIP2, TUBA8, BRMS1, AC021016.3, CRLF2, BTAF1, FAH, MAP3K20-AS1, C17orf100, PIK3CD, AAMP, BCO2, MELTF, VILL, CHAF1B, P2RX5,
FASTKD1, CD59, SYNE2, MRPS27, PLCD1, RNU6-1105P, TXN2, ZNF763, SLC9A5, KDSR-DT, XPA, NDUFAF5, TSPYL4, C4orf33, TRIM29, ICE1, CDC7, MGRN1, FITM2, DDX46, AC025822.2, ENSG00000230521, RABEP1, PAFAH1B3, C1S,
NCK1-DT, NR2F2, YWHAZ, CCDC138, TNRC6A, THOP1, ENSG00000283208, DUT-AS1, TBL1YP1, UNC93B5, TTI2, IDE, TUBA1C, AC243571.2, TMEM205, NF2, ENSG00000242062, GPR137, TGFA, SAXO1, DHX35, ENSG00000248668, RAB11B-AS1, RPL10, AFF4,
UBE2C, GGACT, USP2-AS1, PIN1, MLLT6, ATG16L2, NDUFV1-DT, RNF34, COA6-AS1, CYP2E1, AL133387.1, VPS13D, MPHOSPH8, ENSG00000245322, ENSG00000224220, SSNA1, TMEM101, COL13A1, ENSG00000215878, AP3M2, AL450992.1, CCRL2, DGKQ, SLC6A6, TMCO5A,
RAD50, KCNJ16, RNU6-406P, NUFIP1, PTPN1, LOC105370969, PACSIN3, UBXN2A, TEX41, TPRN, ANGEL1, HTATSF1, DNAJB14, BBS7-DT, DDX11-AS1, LINC02171, ENSG00000280365, AP003354.2, ENSG00000249085, TBCD, YBEY, PGAM1, ENSG00000279673, VBP1, TACO1,
FKBP10, LOC100420944, COL4A2-AS2, CPNE1, PLK5, AKAP7, AC010504.1, COXFA4, TRAPPC1, Z93241.1, NEK10, LOC101928994, IGSF22, ZMAT1, LOC101929270, ENSG00000267148, ENSG00000234336, TENT4B, SSR4, ENSG00000259522, RNA5SP441, ZNF475, SLTM, EEA1, SPMIP4,
LOC105372480, ENSG00000226477, ARID5B, LINC01779, IQUB, OXNAD1, CYB561, AC044849.1, KRT72, ASCC1, PITX1-AS1, GALC, MT-TI, AP4M1, PRRT2, LINC02282, AC211433.2, ENSG00000235062, Metazoa_SRP, BDH2, TGFB1I1, NUGGC, NOTCH1, ENSG00000268163, ZNF613,
CPD, NUP155, AL360268.1, BUD13, CACNA1G, ZMYM4, MCM8-AS1, ENSG00000258677, ENSG00000253723, SRD5A3, DHFR2, BTBD10, SDCCAG8, TANGO6, SETD3, CNGA1, RAB30, AP006287.2, IGKC, GRAMD1A, SPON2, RMND1, AKT2, SCN2A, FGR,
PXN-AS1, RIC8B, RUSC1-AS1, NUDT5, AC027682.3, ELOVL7, ANKHD1, EFNA4-EFNA3, ENSG00000205464, PSD3, PPFIA1, KIF5A, TMEM158, MRPL17, LAMP2, SCMH1, CHCHD3, DNAJB5-DT, BRIX1, COMMD7, ENSG00000225642, TMEM70, MAFF, LINC03146, CBY1,
ENSG00000267239, B3GALNT2, OFD1P17, AHCYL1, RHOT1, FKBPL, SKP2, CNR2, MRPL50, SWI5, SETD4, CCN4, ENSG00000236200, ZNF436-AS1, HCFC1R1, LINC01569, PTBP3, SAMD9, CIAO2B, AC104506.1, ARHGAP12, ARHGAP33, PRKAR1A, TRMT44, PSMD12,
ATXN7L3, ZBED6, ENSG00000278400, SLC25A51, WHRN, BTN2A1, NIT2, LINC02909, LINC01095, ZNF133, CP, MTX1, BRCA2, RGS20, RABL2B, RPH3AL, FAM169BP, FKBP11, RPL21, MTERF4, ENSG00000229590, CCL23, ARPC1A, RTF2, ANXA2R-AS1,
NF1, HMMR, LINC00877, TRPC1, ZNF800, ZRANB2, ANKRD36B, PRPF38A, SLC30A1, STARD3NL, CDKN1A, PLEKHF2, LOC124906209, VARS2, NUDT3, FAIM, AC087500.2, UCHL1, ABCD2, UCHL3, STMP1, NR4A3, STAG2, PELP1, PGLS-DT,
TTBK1, SLC50A1, HSPA1L, RSU1, REEP2, SURF2, CLPX, FZR1, WDR33, RGMB, PDCD11, TFG, DDX24, UQCRB-AS1, ASNS, HADH, ENSG00000248571, ENSG00000281527, ENSG00000224032, GFI1B, SKIC8, PAFAH2, THEM6, HMBOX1, ALKBH1,
LAMA4, PAM, ENSG00000239332, PDGFD, SNORD84, ART5, ZNF589, ENSG00000259269, NAA50P2, ARID3B, SNRPD3, ENSG00000254860, FAAP24, RBBP5, CRISPLD2, MRPL37, RN7SL444P, RNU6-611P, KILH, RN7SKP273, DNAJB12, ENSG00000275613, GORASP1, FAM3C, OGFOD3,
AC005162.2, LOC105376060, CFD, AL157813.1, NXT2, UBXN11, ENSG00000279879, ENSG00000266959, EFCAB14, BANF1, AC010735.1, COX6CP5, TTYH3, AC068418.1, RGL1, OPTN, DYNLRB1, IER3IP1, ENSG00000267484, RAPGEF6, MAFK, AZI2, STARD13, AGPAT3, ENSG00000225885,
EIF1AD, SLC39A9, HDAC2, ZNF670-ZNF695, PTPN23-DT, ELK3, ENSG00000280671, INCENP, ENSG00000258082, CALCOCO2, ENSG00000279397, ARRDC1-AS1, TREM1, CELSR1, MRPS28, NPTX2, AC026333.3, NAB2, AC010735.2, HIGD2B, ENSG00000234001, PRP4K, ZNF526, ENSG00000263396, KRT18P23,
NDUFB3, AL445645.1, CCT7, UBE2QL1, ENSG00000267120, BAIAP2-DT, LOC124903916, ENSG00000228432, AC007563.2, KITLG, RNU6-263P, ERC1, SF3B5, TAF1, SIRT1, KHDRBS1, NSMCE3, HMG20A, CTSA, LOC105372348, RNASEK, POLE3, WHR1, ENSG00000272192, TTC9-DT,
PLA2G15, CA2, GIRGL, SLC9A8, ECHDC2, HSPA8, ETV5, TMEM35B, ENSG00000268870, SRSF10, AC079305.3, KAT2A, ZPR1, ARL5B, ZGLP1, AL136131.3, ZSCAN5A-AS1, OTUD7B, AC104389.5, ANKRA2, AL354707.1, NACA4P, CTTNBP2NL, GORASP2, HACE1,
COX5A, RNU6-1138P, LOXL1-AS1, HDDC2, IL13RA1, ELP2, ENSG00000224086, RPA3, RNF7, MRAS, GPS2, STAG3, MDC1, AC211476.2, GDPD1, ATG4B, HLA-DRB1, AC018809.1, SYT11, BICD1, AC018450.1, OSBPL5, LAMB1, AC023034.2, SENP8,
CCNT2, DFFA, PSMD13, NAPA, LMF2, CCDC152, ENSG00000224666, KLHL2, ZNF517, SETMAR, VRTN, SLC25A27, YIF1B, TMEM273, RNF149, POLDIP3, AC011495.3, RBM10, VAT1, LINC01944, PAIP2B, RGS19, KRTAP4-9, SHISA8, VSIG10
